Organism: Mus musculus
Source: miEAA, miRPathDB GO Biological process mature

microRNAs (1):
mmu-miR-2861

microRNA set: regulation of muscle system process
